# 1-[4-(4-amino-6-methylthieno[2,3-d]pyrimidin-5-yl)phenyl]-3-(3,5-dimethylphenyl)urea

Organism: Homo sapiens
Source: DSigDB
Evidence: kinase inhibitor profiling, Roche panel

Targets (7):
- AURKB (aurora kinase B): Ki 6.30957 nM
- CSNK1G1 (casein kinase 1 gamma 1): Ki 3.98107 nM
- FLT1 (fms related receptor tyrosine kinase 1): Ki 12.5893 nM
- HIPK4 (homeodomain interacting protein kinase 4): Ki 10.0 nM
- MAP4K5 (mitogen-activated protein kinase kinase kinase kinase 5): Ki 6.30957 nM
- NTRK3 (neurotrophic receptor tyrosine kinase 3): Ki 12.5893 nM
- RET (ret proto-oncogene): Ki 3.98107 nM
